Organism: Homo sapiens
Source: DISEASES (Jensen lab), knowledge channel; confidence from 1 to 5

Genes annotated directly (2):
- HTR2A (5-hydroxytryptamine receptor 2A): confidence 5, MedlinePlus
- SLC6A4 (solute carrier family 6 member 4): confidence 5, MedlinePlus

Further genes annotated to more specific terms (1):
DBH

Term: anxiety disorder
A cognitive disorder that involves an excessive, irrational dread of everyday situations.
Identifier: DOID:2030
Synonyms: anxiety; anxiety disorders; anxiety neuroses; anxiety state; neurotic anxiety state
Parent terms: is a cognitive disorder
Child terms with annotated genes: obsessive-compulsive disorder (2); neurocirculatory asthenia (1)
